TG(22:5(4Z,7Z,10Z,13Z,16Z)/18:1(11Z)/22:5(4Z,7Z,10Z,13Z,16Z))
Homo sapiens, Harmonizome dataset HMDB Metabolites of Enzymes

Link: http://www.hmdb.ca/metabolites/HMDB54981
Set type: metabolite
Association: protein-metabolite associations by manual literature curation
Measurement: association by literature curation

Genes (34):
DGAT1, CPT2, APOA1, MOGAT3, APOB, LIPE, CEL, APOA5, MOGAT1, CD36, APOC3, LIPG, PNLIPRP1, PNPLA3, DGAT2, LIPF, CPT1A, LIPA, PNPLA4, MOGAT2, MGLL, CES1, LIPC, CETP, PLB1,
APOE, PNLIP, CPT1B, APOA4, MTTP, P4HB, LPL, SLC27A1, PNLIPRP2
